# Cervix Carcinoma Recurrent

Organism: Homo sapiens
Source: Harmonizome dataset DisGeNET Gene-Disease Associations
Set type: disease
Association: gene-disease associations curated from genetic association studies
Measurement: genetic association by data aggregation from genome-wide association and other genetic association studies

Genes (17):
- PIK3CD (phosphatidylinositol-4,5-bisphosphate 3-kinase catalytic subunit delta)
- SMUG1 (single-strand-selective monofunctional uracil-DNA glycosylase 1)
- ERBB2 (erb-b2 receptor tyrosine kinase 2)
- VEGFA (vascular endothelial growth factor A)
- TFF3 (trefoil factor 3)
- EGFR (epidermal growth factor receptor)
- KRAS (KRas proto-oncogene, GTPase)
- UGT1A1 (UDP glucuronosyltransferase family 1 member A1)
- ATF1 (activating transcription factor 1)
- TFPI (tissue factor pathway inhibitor)
- MAP2K7 (mitogen-activated protein kinase kinase 7)
- PIK3CG (phosphatidylinositol-4,5-bisphosphate 3-kinase catalytic subunit gamma)
- AKT1 (AKT serine/threonine kinase 1)
- ERCC1 (ERCC excision repair 1, endonuclease non-catalytic subunit)
- PIK3CB (phosphatidylinositol-4,5-bisphosphate 3-kinase catalytic subunit beta)
- PIK3CA (phosphatidylinositol-4,5-bisphosphate 3-kinase catalytic subunit alpha)
- CEACAM5 (CEA cell adhesion molecule 5)

Link: https://www.disgenet.org/browser/0/1/0/C0278579
